# Elbow ankylosis

Organism: Homo sapiens
Source: Human Phenotype Ontology gene annotations

Genes with this phenotype in their diseases (8):
- MUSK (muscle associated receptor tyrosine kinase): fetal akinesia deformation sequence 1 (OMIM:208150)
- FGFR1 (fibroblast growth factor receptor 1): Pfeiffer syndrome (OMIM:101600)
- PTDSS1 (phosphatidylserine synthase 1): Lenz-Majewski hyperostotic dysplasia (ORPHA:2658, frequent)
- WNT7A (Wnt family member 7A): phocomelia, Schinzel type (OMIM:276820, frequent)
- GDF5 (growth differentiation factor 5): Proximal symphalangism (ORPHA:3250, frequent)
- FGFR2 (fibroblast growth factor receptor 2): Pfeiffer syndrome (OMIM:101600)
- NOG (noggin): Proximal symphalangism (ORPHA:3250, frequent)
- POR (cytochrome p450 oxidoreductase): Congenital adrenal hyperplasia due to cytochrome P450 oxidoreductase deficiency (ORPHA:95699, frequent)

Identifier: HP:0003070
Parent terms: is a Abnormal elbow morphology; is a Ankylosis
